head and neck cancer
Saccharomyces cerevisiae S288C, Alliance of Genome Resources disease annotations

An organ system cancer that arises in the head or neck region. This region includes the nasal cavity, sinuses, lips, mouth, salivary glands, throat, or larynx.

Identifier: DOID:11934
Synonyms: cancer of head and neck; head/neck neoplasm; head and neck malignant neoplasia; head and neck neoplasm; head and neck tumours; tumor of head and neck
Parent terms: is a organ system cancer; is a Head and Neck Neoplasms
Child terms with annotated genes: head and neck carcinoma (10)
Evidence codes: IEA electronic annotation

Associated genes (3):
- GIS1 (histone demethylase GIS1): implicated via orthology, IEA based on KDM4C (Hsa)
- GTT2 (glutathione transferase GTT2): implicated via orthology, IEA based on GSTT1 (Hsa)
- RPH1 (Rph1p): implicated via orthology, IEA based on KDM4C (Hsa)

Further genes annotated to more specific terms (10):
- AAH1 (adenine deaminase)
- CDC73 (Cdc73p)
- MPH1 (3'-5' DNA helicase)
- MUP1 (Mup1p)
- NUF2 (kinetochore-associated Ndc80 complex subunit NUF2)
- OGG1 (8-oxoguanine glycosylase OGG1)
- PDH1 (putative 2-methylcitrate dehydratase)
- PHO23 (Pho23p)
- RAD4 (Rad4p)
- SWT21 (Swt21p)
